Organism: Homo sapiens
Source: Harmonizome dataset Pathway Commons Protein-Protein Interactions
Set type: interacting protein
Association: protein-protein associations from low-throughput or high-throughput protein-protein interaction data
Measurement: association by data aggregation

Genes (16):
TAF1B, UBTF, TAF1D, CAVIN1, NFATC3, TAF1C, CDKN2A, BAZ2A, TBP, SMAD7, SMAD1, UBC, KAT2B, SIRT7, TAF1A, MDM2

Set: TTF1
transcription termination factor, RNA polymerase I. This gene encodes a transcription termination factor that is localized to the nucleolus and plays a critical role in ribosomal gene transcription. The encoded protein mediates the termination of RNA polymerase I transcription by binding to Sal box terminator elements downstream of pre-rRNA coding regions. Alternatively spliced transcript variants encoding multiple isoforms have been observed for this gene. This gene shares the symbol/alias 'TFF1' with another gene, NK2 homeobox 1, also known as thyroid transcription factor 1, which plays a role in the regulation of thyroid-specific gene expression. [provided by RefSeq, Apr 2011] (NCBI Entrez Gene Database, 7270)
Link: http://www.ncbi.nlm.nih.gov/gene/7270
